Signature: Leukemia_Rodriguez04_10genes
Species: Homo sapiens
Database: GeneSigDB
Description: Table 4 Expression-profiling genes upregulated in NF-kB and BCR groups
Tissue: Leukemia
Study organism: Human
Platform: Custom cDNA Array
Source paper: PMID 15501956, Table41

Genes (7):
BCL2, LYN, TLE1, CCR7, BTK, GAB1, IL1A
